GO term: aldosterone secretion
Species: Macaca mulatta
Database: Gene Ontology annotations
Description: The regulated release of aldosterone into the circulatory system. Aldosterone is a pregnane-based steroid hormone produced by the outer-section (zona glomerulosa) of the adrenal cortex in the adrenal gland, and acts on the distal tubules and collecting ducts of the kidney to cause the conservation of sodium, secretion of potassium, increased water retention, and increased blood pressure. The overall effect of aldosterone is to increase reabsorption of ions and water in the kidney.
Identifier: GO:0035932
Parent terms: is a organic hydroxy compound transport; is a mineralocorticoid secretion
Aspect: biological process
Evidence codes: IEA electronic annotation

Genes annotated directly (1):
- WNK4 (WNK lysine deficient protein kinase 4): involved in, IEA
